Organism: Xenopus laevis
Source: Gene Ontology annotations
Aspect: molecular function
Evidence codes: IEA electronic annotation

Genes annotated directly (1):
- alkbh3.L (alkB homolog 3, alpha-ketoglutarate-dependent dioxygenase L homeolog): enables, IEA

GO term: mRNA N1-methyladenosine dioxygenase activity
Catalysis of the oxidative demethylation of N1-methyladenosine RNA, with concomitant decarboxylation of 2-oxoglutarate and releases oxidized methyl group on N1-methyladenosine as formaldehyde.
Identifier: GO:1990930
Parent terms: is a oxidative RNA demethylase activity
